N-terminal protein myristoylation
Rattus norvegicus, Gene Ontology annotations

The covalent attachment of a myristoyl group to the N-terminal amino acid residue of a protein.

Identifier: GO:0006499
Parent terms: is a N-terminal protein lipidation; is a protein myristoylation
Child terms with annotated genes: N-terminal peptidyl-glycine N-myristoylation (1)
Aspect: biological process
Evidence codes: ISS sequence or structural similarity

Genes annotated directly (2):
- Ppm1b (protein phosphatase, Mg2+/Mn2+ dependent, 1B): involved in, ISS
- Ppm1a (protein phosphatase, Mg2+/Mn2+ dependent, 1A): involved in, ISS

Further genes annotated to more specific terms (1):
- Nmt1 (N-myristoyltransferase 1)
